C1orf132
Homo sapiens, miEAA, NPInter mature

microRNAs (98):
hsa-miR-378f, hsa-miR-346, hsa-miR-129-5p, hsa-miR-450a-1-3p, hsa-miR-146a-3p, hsa-miR-491-3p, hsa-miR-874-3p, hsa-miR-499a-3p, hsa-miR-378a-5p, hsa-miR-5195-3p, hsa-miR-301a-3p, hsa-miR-324-3p, hsa-miR-374a-3p, hsa-miR-10a-3p, hsa-miR-214-5p, hsa-miR-339-5p, hsa-miR-145-3p, hsa-miR-199b-5p, hsa-miR-134-5p, hsa-miR-212-5p, hsa-miR-22-3p, hsa-miR-328-3p, hsa-miR-384, hsa-miR-3167, hsa-miR-3681-3p,
hsa-miR-190b-5p, hsa-miR-125a-3p, hsa-miR-34c-5p, hsa-miR-7153-5p, hsa-miR-429, hsa-miR-876-5p, hsa-miR-140-3p, hsa-miR-539-3p, hsa-miR-125b-5p, hsa-miR-382-5p, hsa-miR-449b-3p, hsa-miR-152-3p, hsa-miR-378i, hsa-miR-135b-5p, hsa-miR-136-3p, hsa-miR-29b-2-5p, hsa-miR-374b-3p, hsa-miR-326, hsa-miR-487a-3p, hsa-miR-3184-3p, hsa-miR-424-5p, hsa-miR-452-3p, hsa-miR-3118, hsa-miR-7-2-3p, hsa-miR-199a-5p,
hsa-miR-493-5p, hsa-miR-3529-5p, hsa-miR-149-3p, hsa-miR-422a, hsa-miR-379-3p, hsa-miR-378c, hsa-miR-34a-3p, hsa-miR-3064-3p, hsa-miR-129-2-3p, hsa-miR-520f-3p, hsa-miR-520c-3p, hsa-miR-665, hsa-miR-365b-3p, hsa-miR-378h, hsa-miR-370-3p, hsa-miR-195-3p, hsa-miR-409-5p, hsa-miR-502-5p, hsa-miR-365a-3p, hsa-miR-6884-5p, hsa-miR-202-3p, hsa-miR-190a-5p, hsa-miR-196b-3p, hsa-miR-503-3p, hsa-miR-423-5p,
hsa-miR-378d, hsa-miR-501-3p, hsa-miR-378e, hsa-miR-4319, hsa-miR-378b, hsa-miR-425-5p, hsa-miR-146b-5p, hsa-miR-154-3p, hsa-miR-877-3p, hsa-miR-532-3p, hsa-miR-6504-3p, hsa-miR-10b-3p, hsa-miR-301b-3p, hsa-miR-330-3p, hsa-miR-449a, hsa-miR-29a-5p, hsa-miR-15b-5p, hsa-miR-16-1-3p, hsa-miR-758-3p, hsa-miR-485-3p, hsa-miR-216a-3p, hsa-miR-497-3p, hsa-miR-151a-3p
